Pyoderma Gangrenosum
Homo sapiens, Enrichr library PhenGenI Association 2021

Set type: genes mapped to variants associated with a trait
Resource: https://www.ncbi.nlm.nih.gov/gap/phegeni

Genes (9):
- SERPINB12 (serpin family B member 12)
- HSD17B4 (hydroxysteroid 17-beta dehydrogenase 4)
- USP15 (ubiquitin specific peptidase 15)
- SYN3 (synapsin III)
- SYT4 (synaptotagmin 4)
- ATP5MC1P6 (ATP synthase membrane subunit c locus 1 pseudogene 6)
- ARPC2 (actin related protein 2/3 complex subunit 2)
- RIT2 (Ras like without CAAX 2)
- GYPC (glycophorin C (Gerbich blood group))
